pterygia
Homo sapiens, Harmonizome dataset GeneRIF Biological Term Annotations

Set type: biological term
Association: gene-biological term associations from literature-supported statements describing functions of genes
Measurement: association by literature curation

Genes (10):
CDKN2A, DNMT3B, FGFR2, HMOX1, HMOX2, PLAUR, PLK1, PLOD2, SERPINF1, VEGFA
